cellular response to ionizing radiation
Arabidopsis thaliana, Gene Ontology annotations

Any process that results in a change in state or activity of a cell (in terms of movement, secretion, enzyme production, gene expression, etc.) as a result of a ionizing radiation stimulus. Ionizing radiation is radiation with sufficient energy to remove electrons from atoms and may arise from spontaneous decay of unstable isotopes, resulting in alpha and beta particles and gamma rays. Ionizing radiation also includes X-rays.

Identifier: GO:0071479
Synonyms: cellular response to ionising radiation; cellular response to ionizing radiation stimulus
Parent terms: is a response to ionizing radiation; is a cellular response to radiation
Child terms with annotated genes: cellular response to gamma radiation (2)
Aspect: biological process
Evidence codes: IBA biological aspect of ancestor; IEP expression pattern

Genes annotated directly (2):
- RAD9 (cell cycle checkpoint control protein family): involved in, IBA
- NBS1 (nijmegen breakage syndrome 1): involved in, IEP PMID:17182003

Further genes annotated to more specific terms (2):
- BRCA1 (breast cancer susceptibility1)
- RAD54 (DNA repair/recombination protein)
